Organism: Mus musculus
Source: miEAA, NPInter mature

microRNAs (10):
- mmu-miR-1907
- mmu-miR-16-1-3p
- mmu-miR-15b-3p
- mmu-miR-216a-5p
- mmu-miR-322-3p
- mmu-miR-1906
- mmu-miR-15a-3p
- mmu-miR-139-3p
- mmu-miR-497a-5p
- mmu-miR-195a-5p

microRNA set: Spty2d1
